Hepatic bridging fibrosis
Homo sapiens, Human Phenotype Ontology gene annotations

Hepatic fibrosis that reaches from a portal area to another portal area.

Identifier: HP:0012852
Parent terms: is a Hepatic fibrosis

Genes with this phenotype in their diseases (10):
- ATP6AP1 (ATPase H+ transporting accessory protein 1): immunodeficiency 47 (OMIM:300972, 1/8)
- CYP7B1 (cytochrome P450 family 7 subfamily B member 1): congenital bile acid synthesis defect 3 (OMIM:613812, 1/1)
- DCDC2 (doublecortin domain containing 2): isolated neonatal sclerosing cholangitis (OMIM:617394, 4/7)
- FADD (Fas associated via death domain): FADD-related immunodeficiency (OMIM:613759, 1/4)
- KIF12 (kinesin family member 12): cholestasis, progressive familial intrahepatic, 8 (OMIM:619662, 1/2)
- LIPA (lipase A, lysosomal acid type): lysosomal acid lipase deficiency (OMIM:278000, 1/4)
- RINT1 (RAD50 interactor 1): infantile liver failure syndrome 3 (OMIM:618641, 1/3)
- SCYL1 (SCY1 like pseudokinase 1): acute infantile liver failure-cerebellar ataxia-peripheral sensory motor neuropathy syndrome (OMIM:616719, 2/2)
- TULP3 (TUB like protein 3): hepatorenocardiac degenerative fibrosis (OMIM:619902, 5/15)
- USP53 (ubiquitin specific peptidase 53): cholestasis, progressive familial intrahepatic, 7, with or without hearing loss (OMIM:619658, 1/4)
